# aminoacylase activity

Organism: Homo sapiens
Source: miEAA, miRPathDB GO Molecular function mature

microRNAs (3):
- hsa-miR-450b-3p
- hsa-miR-5187-5p
- hsa-miR-6728-5p
